Organism: Mus musculus
Source: ChIP-Atlas target genes
Method: ChIP-seq peaks within 1 kb of the transcription start site, averaged over public experiments; at most 1,000 genes are listed

Genes ranked by mean peak score (32):
Oasl1, Asmt, Vmn2r4, Mtch2, Med23, Slc25a4, Eno1, Atxn7l2, Mrpl39, U2surp, Trp53inp2, Got2, Micos10, Endog, Sox12, Ogdh, Klhl24, Atp5mc1, Tmx2, Med19, Nrsn2, Gpi1, Tab1, Zmat5, Uqcr10,
Sh2b1, Pgap4, Tesk1, Ppp1r10, Mrps18b, Atp5mg, Atp5f1b

Factor: Esrrg (estrogen-related receptor gamma)
